MP_DECREASED_NEURONAL_PRECURSOR_PROLIFERATION
Mus musculus, MSigDB 2026.2.Mm, Mammalian Phenotype Ontology

reduction in the ability of a neuroblast population to undergo rapid expansion by cell division

Exact source: MP:0020394

Members (17):
- Myt1l (myelin transcription factor 1-like)
- Prpf40b (pre-mRNA processing factor 40B)
- Chmp1a (charged multivesicular body protein 1A)
- Plxnb2 (plexin B2)
- Sf3b4 (splicing factor 3b, subunit 4)
- Sp9 (trans-acting transcription factor 9)
- Arid1b (AT-rich interaction domain 1B)
- Pura (purine rich element binding protein A)
- Katna1 (katanin p60 (ATPase-containing) subunit A1)
- Nap1l1 (nucleosome assembly protein 1-like 1)
- Ascl1 (achaete-scute family bHLH transcription factor 1)
- Tuba1a (tubulin, alpha 1A)
- Cyren (cell cycle regulator of NHEJ)
- Rbfox3 (RNA binding protein, fox-1 homolog (C. elegans) 3)
- Hecw2 (HECT, C2 and WW domain containing E3 ubiquitin protein ligase 2)
- Btg1 (BTG anti-proliferation factor 1)
- Cep135 (centrosomal protein 135)
